Organism: Homo sapiens
Source: KEA3, ARCHS4.coexp library
Content: genes co-expressed with the kinase across public RNA-seq samples

Co-expressed genes (300):
ADPRHL1, MYOM1, SH3BGRL2, MFN2, YIPF7, ASB2, LRRC2, CKM, TTN, SMTNL2, ALPK3, RHOBTB1, MYF6, MYPN, ALPK2, AK1, LRRC32, UBR3, ASB5, MYH7, FILIP1L, XIRP2, DES, DDIT4L, PRKAA2,
PFKM, LMCD1, RPL23P2, GP9, TRDN, LRRC20, PROB1, PRKAG3, LTBP1, YBX3, JPH1, NRAP, DEPTOR, CACNA1S, MUSTN1, DHRS7C, SSPN, SPX, CAV3, CYB5R1, NEK7, ANKRD23, CDH11, PERM1, TMOD4,
LIMS1, UCP3, CORO6, TNNT3, KLHL38, MSS51, CLIC4, SEMA6C, SMTNL1, COL6A3, MB, FITM1, COX6A2, CA3, TUBA8, SNTA1, PLAAT1, ASB15, CAP2, SCN4A, KIF13A, AQP10, MYL11, SMYD1, TREML1,
CYBRD1, TACC2, DMD, SRL, MYOM3, PPP1R3C, TNNI2, PTP4A3, LMOD1, GPD1L, KLHL34, VWA8, ZNF106, SGCD, AGBL1, PTCRA, CAPN3, IRAG1, PPP2R3A, USP13, PDLIM3, XPO4, PACSIN3, RTN2, MYBPC2,
RNF11, LRRC39, MAP4, NMRK2, ACTA1, STYXL2, APOBEC2, TNNI1, NT5C1A, CASQ2, PFKFB1, SGCA, ABLIM3, CXCR2P1, SPARC, TUBB1, TPM2, TEAD1, CLIC5, SPEG, ITGA1, FXYD1, SELP, MFAP3L, COL12A1,
MYLK, PGM5, DUSP29, MYLK2, BTBD1, USP25, ABRA, OBSCN, ART3, CLCN1, NNT, TMTC1, KBTBD12, MYL2, LDB3, MYH2, CKMT2, KLHL31, DAB2, DDX11L9, SMCO1, CCDC80, DCAF6, MYL1, TRIM54,
KCNJ12, MYOT, GP1BA, FSTL1, MYOZ1, ENO3, PGM1, PYGM, UNC45B, COQ8A, FRMD3, AMPD1, DDR2, IDI2, TRIM63, TMEM52, KANK2, PEBP4, GRIP2, JCAD, ATP2A1, SCN1B, MYOM2, FHL1, LAMA4,
PPP1R12B, CAVIN4, FHL3, OR2C3, GMPR, CTDSPL, SLN, CALHM5, COL15A1, MYBPC1, LRRC30, ATP1B4, RBM24, MLIP, CSRP3, CMYA5, JPH2, FILIP1, SYNPO2L, CASQ1, CFL2, PTGS1, FBXO32, MYH1, ZYG11B,
DUSP13B, MYL3, ARHGAP6, TNNC2, AMOTL1, MYOZ3, AGL, KIF1C, KLHL40, CACNA2D1, SYNPO2, ASB10, FABP3, PRRX1, FLNC, TMEM38A, HSPB7, PLPP7, SMPX, CALD1, CAVIN2, STAC3, SH3BGR, ENDOD1, SETD7,
PKIA, TCAP, NFE2L1, CALML6, KLHL41, SYNM, MYO18B, TMEM47, PDE4DIP, NDUFS1, SGCG, HSPB8, CTNNA3, FBXO40, PGAM2, MAP3K7CL, ACTN3, TNS1, RYR1, PDE5A, SYNPO, ZBTB47, FBN1, FBP2, MYL9,
TBX15, LSMEM1, LRRC14B, TCEA3, INPP5A, TNNT1, COX7A1, ANO6, KBTBD13, HJV, HSPB6, LMOD2, MYADML2, ART1, PINK1, PDGFRB, RPL3L, SYPL2, CACNG1, VGLL2, PCDH18, ATP2A2, SLC24A3, MSRB3, ANKRD2,
SEPTIN11, FYCO1, PPP1R3A, PHKA1, PDLIM5, XIRP1, VCL, NEXN, EGF, FERMT2, TNNC1, ASB11, TXLNB, HRC, MRGPRF, SAMD4A, MYOZ2, SLC25A4, NEB, SVIL, SLMAP, ACTN2, ADSS1, LAMA2, SHISA4

Kinase: PRKG1 (protein kinase cGMP-dependent 1)
